PMC8588809-NIHMS1746756-supplement-Supplemental tables.xlsx-Table 3 - Up Down Regulated-Gene 1
Homo sapiens, Enrichr library Rummagene signatures

Study: PMC8588809
Set type: gene sets mined from supplementary tables of open-access papers
Resource: https://rummagene.com/

Labelled up (373):
SYT1, KCNH1, NSF, LRRN3, ATP8A1, TRIO, PIP4K2C, SRSF10, KCNT1, UBE2K, B4GALT6, YTHDC1, SERINC1, GABRG2, HOOK1, SDAD1, ANKRD34A, NARS1, B4GALT5, TSPYL5, KLF9, UBR1, ERG28, CACNA1C, ATP6V1G2,
CDC50A, GUCY1A2, CERT1, AKT3, SCN8A, WASL, ZNRF3, CDC27, WDR47, CHIC1, PHLPP2, ATP1B1, TMEM121B, TM9SF2, ZBTB18, ACADSB, PCM1, UCHL5, DLG3, FKRP, SSB, HAPSTR1, ZMYM4, FOXJ3, PRICKLE2,
MLLT11, MAPK1IP1L, NRXN3, PPP2R5E, PLAA, PRUNE1, PTGR3, PRKCE, HNRNPD, FGF12, MAGI2, GRM7, NPTN, STIM2, EIF1AY, RAD23B, PAPOLA, TM9SF3, CAMTA1, CUL4B, TMEM38A, SYNJ1, NELL2, CASD1, PCSK2,
LPCAT1, LGI1, ERC2, RALGAPB, DNAJB4, EIF2AK1, CREG2, SLC8A2, JAZF1, PLCB1, GRIN2A, FAM3C, ABI2, RGL1, TOGARAM1, GLYR1, MRFAP1, CSE1L, SNAP25, ADARB1, TLK1, RUNDC3B, XPR1, SNW1, NUCKS1,
NCOA7, ATP2B3, NEGR1, LMTK2, EIF1AX, ATXN10, ZNF148, SMARCA1, PPP1R2P1, ZMYM2, NRDC, AMPH, VDAC1, USP7, PPP1R12A, RUFY3, AP3M2, CADM2, LRRC8B, IPO7, ATP2B1, TMEM181, FAT3, UTP14C, USP14,
RAB6C, LMBR1, FBXO11, RANBP6, ROBO2, DNM1, UBLCP1, AKAP10, AP2A2, CACNA1I, ARFGEF1, SMIM13, KCND2, AFTPH, OPA1, GAK, RAPGEFL1, SLIT2, GPCPD1, BRD10, FAXC, OPCML, TRIM46, SLITRK4, PPME1,
NCKAP1, ITFG1, ZNF512, PPP6C, FAM8A1, RAB14, JMY, RAB10, LAMB1, NOS1, VPS41, USP48, SLIT3, BTBD8, CYLD, GLRB, CLCN4, SFPQ, EXTL2, NLGN1, TMEM33, ERC1, RNF19A, LGALSL, MAPK6,
VAPB, FBXW11, TMEM63C, RTN3, LTN1, CAND1, SLC30A9, RNF38, DOCK3, PRPS2, ZNF804A, PPP2CB, CYB5B, ADAM22, UPF2, TAPBP, THNSL1, MDM2, DPY19L3, TERF2, PJA2, EIF5, INA, GLT1D1, WAC,
EFNB2, GRM5, COPB1, RTL5, PTEN, ATP5MC3, NAA15, NUS1, PLCL2, OTUD4, PRR14L, PRKAB2, AP1G1, SOCS5, USO1, PPP1R2B, CLTC, RAB6D, FASTKD2, DENR, UBR3, ATP2A2, MTOR, RAB6A, CFAP97,
UBE2E2, HEATR5B, PDS5A, ACVR1B, MIB1, DDHD2, TRAPPC8, HNRNPA2B1, DYNC1LI1, CBX1, ZBTB33, PPP1R2, CCT8, TCP1, TLN2, HSP90B1, MMGT1, AAK1, NLK, PIGZ, CAMSAP2, RANBP2, ARHGEF7, HECTD1, TBC1D22B,
CPSF6, PDK3, TMEM178B, NPEPPS, PBX1, DIPK1A, MACROD2, IVNS1ABP, FAR2, BTRC, PDE4DIP, HNRNPR, KCNJ9, NPTX2, PPP2CA, SCN3B, SLC9A1, GLS, PTPRF, GPC5, SACS, SELENOI, RPGRIP1L, FAM135B, NCBP1,
HSPH1, CHST15, CLOCK, KRAS, TARDBP, ATRX, ATP9A, REEP5, LEMD3, PTPRO, MATR3, STRBP, RABGAP1L, KPNA1, AMER3, DMXL2, DDX10, MED20, UTP14A, PAFAH1B1, PTBP3, CDK5R1, NAA30, NEXMIF, VMA21,
PPP3CB, BMS1, SBNO1, SERBP1, REPS2, NBEA, HSPA4, YARS1, HNRNPH1, API5, GRIA3, NDRG4, UBE3A, RTN4, KIAA1549L, ATP6V1C1, TMED5, TSPAN5, NUDT21, IGSF3, CEP126, GALNT13, PGM2L1, RASGRF1, ZYG11B,
UBXN2B, DYRK1A, NIPA2, ALCAM, MYH10, KBTBD2, RAB11FIP2, GTF2A1, ASTN1, HSPA12A, KIFAP3, UNC5A, TMEM170B, MRFAP1L1, SEC63, NAPB, ARIH1, HNRNPA3, ST8SIA3, RASD1, AP2B1, BAG5, ARHGAP26, NAP1L2, MTMR9,
RGS7BP, SLC35F1, EGLN1, PRRT1, SRP54, ATRNL1, RLIM, USP12, ATP2B2, HSP90B2P, DNM1L, TBL1XR1, RBFOX2, CACNG8, CAPRIN1, WDR7, YWHAZ, GPR158, SCAMP1, YWHAG, GFPT1, PFN2, LRPPRC
